Organism: Homo sapiens
Source: Enrichr library Rummagene signatures
Set type: gene sets mined from supplementary tables of open-access papers
Resource: https://rummagene.com/

Labelled up (60):
- ANKS1B (ankyrin repeat and sterile alpha motif domain containing 1B)
- CADM2 (cell adhesion molecule 2)
- MT-ND5 (mitochondrially encoded NADH dehydrogenase 5)
- GABRB1 (gamma-aminobutyric acid type A receptor subunit beta1)
- PRKG1 (protein kinase cGMP-dependent 1)
- MIB1 (MIB E3 ubiquitin protein ligase 1)
- GRM1 (glutamate metabotropic receptor 1)
- RFX3 (regulatory factor X3)
- CADM1 (cell adhesion molecule 1)
- SSBP2 (single stranded DNA binding protein 2)
- RASGEF1B (RasGEF domain family member 1B)
- PCDH9 (protocadherin 9)
- FUT9 (fucosyltransferase 9)
- LIMCH1 (LIM and calponin homology domains 1)
- HECW1 (HECT, C2 and WW domain containing E3 ubiquitin protein ligase 1)
- STXBP5 (syntaxin binding protein 5)
- PTPRK (protein tyrosine phosphatase receptor type K)
- MAP2 (microtubule associated protein 2)
- SGSM1 (small G protein signaling modulator 1)
- UNC5D (unc-5 netrin receptor D)
- HSP90AA1 (heat shock protein 90 alpha family class A member 1)
- ADGRL3 (adhesion G protein-coupled receptor L3)
- FLRT2 (fibronectin leucine rich transmembrane protein 2)
- MAGI2 (membrane associated guanylate kinase, WW and PDZ domain containing 2)
- DCC (DCC netrin 1 receptor)
- QKI (QKI, KH domain containing RNA binding)
- PRKD1 (protein kinase D1)
- SPARCL1 (SPARC like 1)
- HSP90AA4P (heat shock protein 90 alpha family class A member 4, pseudogene)
- ALCAM (activated leukocyte cell adhesion molecule)
- TCF4 (transcription factor 4)
- CHN1 (chimerin 1)
- CERS6 (ceramide synthase 6)
- CCSER1 (coiled-coil serine rich protein 1)
- CADPS (calcium dependent secretion activator)
- BRINP3 (BMP/retinoic acid inducible neural specific 3)
- OLFM3 (olfactomedin 3)
- BICC1 (BicC family RNA binding protein 1)
- FGF14 (fibroblast growth factor 14)
- LRRTM4 (leucine rich repeat transmembrane neuronal 4)
- RGS6 (regulator of G protein signaling 6)
- PNISR (PNN interacting serine and arginine rich protein)
- CNTN1 (contactin 1)
- SPATS2L (spermatogenesis associated serine rich 2 like)
- CCNH (cyclin H)
- PLEKHA5 (pleckstrin homology domain containing A5)
- RALYL (RALY RNA binding protein like)
- CNTNAP2 (contactin associated protein 2)
- NKAIN2 (sodium/potassium transporting ATPase interacting 2)
- TRHDE (thyrotropin releasing hormone degrading enzyme)
- CNTN5 (contactin 5)
- CSMD3 (CUB and Sushi multiple domains 3)
- GNAS (GNAS complex locus)
- MT-ND2 (mitochondrially encoded NADH dehydrogenase 2)
- HSPA4L (heat shock protein family A (Hsp70) member 4 like)
- MT-ND1 (mitochondrially encoded NADH dehydrogenase 1)
- CLU (clusterin)
- LINGO1 (leucine rich repeat and Ig domain containing 1)
- IQCJ-SCHIP1 (IQCJ-SCHIP1 readthrough)
- GABRA4 (gamma-aminobutyric acid type A receptor subunit alpha4)

Gene set: PMC9710780-pone.0278155.s001.xlsx-Up-reg DEG-In-SST
Study: PMC9710780
